# TOV-112D

Organism: Homo sapiens
Source: Enrichr library DepMap CRISPR GeneDependency CellLines 2023
Set type: genes whose CRISPR knockout reduces the fitness of a cancer cell line
Resource: https://depmap.org/

Genes (513):
AARS2, ABCC10, ACAD9, ACSL3, ADAT3, AGAP9, AHCYL1, AHNAK, AIFM1, AMBRA1, ARF1, ARID5A, ARMC5, ARPC2, ASH2L, ASS1, ATAD5, ATP1B3, ATP23, ATP2B1, ATP5MC2, ATP5ME, ATP5MG, ATP5PF, ATP5PO,
ATXN10, ATXN7L3, AURKAIP1, B3GAT3, BBLN, BCAR1, BCL2L2, BCS1L, BLTP2, BRCA2, BRD2, BRMS1, BTAF1, C18ORF21, C1QBP, C1QTNF4, C9orf78, CA5A, CAMLG, CCDC137, CCDC144A, CCDC43, CCDC74B, CCDC9, CDCA3,
CDIN1, CDK5RAP3, CDS2, CEP55, CFAP97D1, CHCHD5, CHD8, CHTF18, CHTF8, CHTOP, CKS2, CNOT11, COA3, COA5, COA6, COA7, COASY, COG4, COG6, COG7, COMT, COQ2, COQ3, COX10, COX11,
COX4I1, COX4I2, COX5B, COX6B1, COX6C, COXFA4, CPOX, CSH2, CSTF2, CTNNB1, CUL2, CXXC1, CYB561D1, CYC1, DDA1, DDX1, DDX28, DHX30, DHX35, DMAC1, DMAC2, DNAJC19, DNLZ, DOLK, DPCD,
DPH6, DRAP1, DROSHA, EARS2, ECSIT, EED, EEF1A1, EHMT2, EIF3K, EIF3L, EIF5AL1, EMC1, EMC4, EP300, EPOP, EPS8L3, ERAL1, ERBB2, EXOC2, EXOC8, EXTL3, EZH2, FAAP100, FAF2, FAM50A,
FARS2, FASTKD5, FCGR1A, FERMT2, FLCN, FOXD4L5, FOXK1, FOXRED1, FRG2C, GADD45GIP1, GATB, GCSH, GET1, GET4, GFM1, GFM2, GGCX, GGTLC1, GLRX3, GLRX5, GOLGA6L6, GOLGA8R, GPATCH1, GTPBP10, GTPBP8,
GTSE1, H2AC7, H3-3B, HAPLN2, HEATR3, HEMK2, HIGD2A, HJV, HLA-A, HMBS, HNRNPA1, HNRNPA1L2, HNRNPA2B1, HSD17B10, HUS1, IMPDH2, INTS15, INTS4, IPPK, ISCA1, ITGA2B, ITGAV, JTB, KCNJ9, KDM8,
KIAA2013, KMT2D, KNTC1, KPNA2, KRT8, KRTAP10-1, LAMTOR1, LAMTOR4, LARS2, LCE1F, LCE2C, LENG1, LENG8, LGALS9, LIAS, LIG3, LMNA, LRP4, LRRC37A3, LSM12, LST1, MAN1A2, MARCHF5, MBTPS2, MCMBP,
MEIOC, MEN1, METTL1, METTL17, MGAT1, MICOS10, MICOS13, MIMS1, MIOS, MIPEP, MLX, MPRIP, MRE11, MRM2, MRPL1, MRPL11, MRPL14, MRPL15, MRPL16, MRPL17, MRPL18, MRPL19, MRPL2, MRPL20, MRPL22,
MRPL23, MRPL24, MRPL28, MRPL3, MRPL44, MRPL46, MRPL47, MRPL48, MRPL50, MRPL51, MRPL52, MRPL54, MRPL58, MRPL9, MRPS15, MRPS17, MRPS18B, MRPS2, MRPS25, MRPS26, MRPS27, MRPS28, MRPS30, MRPS31, MRPS33,
MRPS35, MRPS6, MRPS9, MT2A, MTERF3, MTFMT, MTIF2, MTO1, MTRFR, MUS81, MXRA7, MYBL2, MYBPHL, MYG1, MYLK2, MZT2A, NAA30, NAA35, NAA38, NABP2, NACA2, NARS2, NASP, NDUFA10, NDUFA13,
NDUFA2, NDUFA3, NDUFA5, NDUFA6, NDUFA8, NDUFA9, NDUFAF3, NDUFAF4, NDUFB1, NDUFB11, NDUFB2, NDUFB4, NDUFB5, NDUFB6, NDUFB8, NDUFC1, NDUFS1, NDUFS2, NDUFS3, NDUFS7, NDUFV1, NFATC2IP, NFE2L3, NFKBIE, NFRKB,
NFU1, NGRN, NISCH, NME2, NME6, NOA1, NPM1, NR2C2AP, NSUN4, NUDT16L1, NUP188, NUP35, NUP58, NUTM2A, OLFML3, OR13D1, OR5AK2, OTUD5, OVGP1, PARS2, PCNX3, PDCD6IP, PDE12, PDS5A, PDZK1IP1,
PFKFB4, PHIP, PIGH, PIK3R4, PIN4, PLAGL2, PLEKHM1, PNKP, POLG, POLR1G, POLR2M, POLR3D, PPA2, PPIH, PRAMEF18, PRDM10, PRORP, PRRC2A, PRUNE1, PSMG1, PSPC1, PTCD1, PTDSS1, PTK2, PTTG1,
PXN, PYURF, QRSL1, RAB1A, RAB35, RAB7A, RABL2A, RANBP1, RARS2, RASSF4, RBFA, RBM10, RBSN, RCC1L, RER1, RFWD3, RGP1, RHOA, RHOC, RHOF, RMND1, RNF123, RNF168, RNF40, RPL13A,
RPL15, RPL21, RPL23A, RPL35A, RPL36A, RPL6, RPL7L1, RPP25L, RPS10, RPS2, RPSA, RPUSD3, RPUSD4, RRAGA, RRN3, RSAD1, RSPH9, RTN4IP1, RTRAF, RTTN, SAP130, SCG5, SDHAF2, SEPTIN14, SLC25A26,
SLC25A28, SLC25A5, SLC25A51, SLC30A9, SLC31A1, SLC35B2, SLC38A2, SLC3A2, SLC7A5, SMG1, SMIM11, SMPD4, SNRNP48, SNRPA, SNRPD3, SNTA1, SPAG5, SPATA31A7, SPINT1, SPNS1, SPRR1B, SREBF1, SRRM2, SSBP1, ST3GAL1,
STARD7, STRIP1, SUN5, SUPT20H, SUZ12, TACC3, TADA1, TADA2B, TADA3, TAF13, TAF3, TAF4, TAF5L, TAF6L, TAFAZZIN, TBX6, TCERG1, TEFM, TFB1M, TGFBRAP1, THOC6, THRSP, TIMM17A, TIMMDC1, TMCO6,
TMEM165, TMEM208, TMEM242, TOMM70, TOR2A, TOX4, TRAF2, TRAPPC2L, TRIM46, TRMT10C, TRMT6, TRUB2, TSC22D2, TSEN34, TSLIG3B, TSR3, TUFM, TWNK, TXNRD1, UBE2J2, UBE2K, UBL4B, UBR5, UNC45A, UNC50,
UQCC1, UQCC3, UQCRB, UQCRQ, USE1, VCL, VEZT, VOPP1, VPS16, VPS29, VPS39, VPS45, VPS52, VPS53, VPS54, WAPL, WARS2, WBP4, WDR36, WDR48, WDR59, WDR70, WNT1, WSB2, XKR7,
XYLT2, YIPF3, YPEL1, YPEL3, YWHAZ, ZBTB12, ZMYND8, ZNF511, ZNF622, ZNF658, ZNHIT1, ZNRD2, ZRANB2
